# increased punctate cytoplasmic protein localization

Organism: Schizosaccharomyces pombe
Source: PomBase single-locus phenotype annotations

A cell phenotype in which a protein is localized to discrete regions in the cytoplasm, visible as foci or dots by microscopy, to a greater extent observed than in normal (wild type) cells.

Genes whose perturbation gives this phenotype (10):
- arf6 (ADP-ribosylation factor-like protein Arf6): arf6delta (deletion, microscopy) PMID:34958661
- cdr2 (serine/threonine protein kinase Cdr2): cdr2-E177A (amino_acid_mutation, Overexpression, microscopy) PMID:36574843; cdr2+ (wild_type, Overexpression, microscopy) PMID:36574843
- end4 (clathrin adaptor End4): end4-delta-THATCH (partial_amino_acid_deletion, Not assayed or wild type, microscopy) PMID:35024575
- exo2 (exonuclease II Exo2): exo2delta (deletion, microscopy) PMID:24755092
- fus1 (formin Fus1): fus1-N(1-730) (partial_amino_acid_deletion, Overexpression, microscopy) PMID:36202103; fus1-N(93-792) (partial_amino_acid_deletion, Overexpression, microscopy) PMID:36202103; fus1-N(1-792) (partial_amino_acid_deletion, Overexpression, microscopy) PMID:36202103; 2 more
- mor2 (morphogenesis protein Mor2): mor2-786 (nucleotide_mutation, Not assayed or wild type, microscopy) PMID:38442865; mor2-282 (nucleotide_mutation, Not assayed or wild type, microscopy) PMID:12234926
- myo2 (myosin II heavy chain myo2): myo2-LT (fusion_or_chimera, Not assayed or wild type, microscopy) PMID:30928696; myo2-ST (fusion_or_chimera, Not assayed or wild type, microscopy) PMID:30928696
- myo52 (myosin type V): myo4-mA (amino_acid_mutation, Not assayed or wild type, cell growth assay) PMID:11359928
- tip1 (CLIP170 family protein Tip1): tip1delta (deletion, microscopy) PMID:15177031
- tsc2 (Rheb GAP, tuberin Tsc2): tsc2delta (deletion, microscopy) PMID:24876389

Identifier: FYPO:0003482
Synonyms: increased protein localization to cytoplasmic puncta; increased punctate cytoplasmic protein localisation; increased punctate cytoplasmic protein localization during vegetative growth
Parent terms: is a mislocalized protein during vegetative growth
